REXO4 (RNA exonuclease 4)
Homo sapiens, ChEA3 tissue library, colon

Content: genes co-expressed with the factor in samples of this tissue

Co-expressed genes (300):
PRPF19, CPSF4, DDX49, SNU13, GTF3C5, EIF2B1, DDX20, DHX16, EXOSC5, ZNF282, EWSR1, NOL7, COA4, CHAC2, UBQLN4, MRPL43, POLR2I, HAUS7, METAP1, SAAL1, RNF25, TUSC2, SNAPC2, TMEM70, RPUSD1,
PRKAR1B, NABP2, RANBP3, PAM16, C19orf53, TTLL4, BORCS8-MEF2B, SLC75A1, TMEM69, SNRNP40, NDUFB10, JMJD7, ZP3, MRPL2, UBL4A, SURF6, PSMD4, BABAM1, PIK3R2, PDCL3, GATB, ZNF576, NDUFA7, DDX12P, METTL26,
ADRM1, KXD1, PIN4, COMMD7, BOLA3, ZNF232, C20orf96, LRRC24, NELFE, ATP5MF, GSS, MRPL34, MRPL11, AUP1, FARS2, SBDSP1, PFN1, B3GAT3, FLYWCH2, SNX8, CAAP1, POLE2, RETREG3, BRK1, ATAT1,
NRF1, ACP1, COPE, RP11-20I23.3, RSBN1L, FKBP2, CDPF1, STX5, F8A3, CLPTM1, RP11-77K12.1, MAPKAPK3, C14orf119, DCAKD, C1orf52, SPRTN, BLOC1S4, PIN1, REEP4, GGCT, PIP4K2C, DPM2, NDUFC2-KCTD14, RPP25L, OST4,
SDAD1, OGFOD1, STOML2, MIF4GD, PEX14, CHLSN, NAA16, SPATA2L, EIF4EBP1, C8orf82, CHMP6, SARNP, EMC4, SLC29A3, TOP3A, MRFAP1L1, PLPBP, ECD, ARL6IP6, TCHP, RBX1, TIMM9, GTF2E1, PSMD8, EXOSC3,
TRABD, HMOX2, AC241585.1, ATF1, NDUFB11, YIPF2, TMED5, RPA3, BBS1, CWC22, SRPRB, COPS5, ZBTB45, DTNBP1, NDUFA8, AC011513.3, PPAN, ZNHIT6, METTL13, ZNF45, GOLGA7, POLR2E, MED22, SLC25A15, XRCC1,
DND1P1, DR1, SLC35A4, PPIH, CH507-9B2.1, JPT1, ZNF691, MORN2, ZNF346, TBCB, ATP5PF, AIFM2, ORC3, POLD2, TMSB4XP4, RABGGTA, WASH3P, RAD23A, RTRAF, CTC-487M23.8, PLPP6, OTUB1, AC104532.2, TIMM10, DDX56,
DPY19L2P3, PGAP2, ISCA1, CDK2AP2, CAMTA1, NDC1, OXNAD1, RFC5, SH3BGRL3, ATP6AP1, BFAR, LMAN2L, PPDPF, CDCA3, TMUB1, ZFR, SPA17, SOCS4, TBP, ZBTB17, SMIM15, CARD19, MRPL12, STK16, ZFPL1,
ABHD14B, POLR2D, SUPT3H, CDADC1, BRMS1, RP4-613B23.5, PEX16, DNAJC17, MCEE, BRME1, MTG1, RP11-244H3.4, C10orf95, CPSF3, RP11-80H5.5, PRPF31, ANAPC10, TBCA, RP11-474G23.1, CIAPIN1, FSAF1, NHP2, ABCC11, LAMTOR1, GARIN5A,
SYNJ2BP-COX16, LYPLA2, AC004980.7, OSGIN1, UBE2C, TRIP4, UBE2L5, PBDC1, METTL14, POMK, NDUFB6, DOLK, ATP23, TIGAR, TIMCC, NDUFA12, NDUFA3, CUX1, RPTOR, ZNF606, POLR2F, DNAJC15, FOLR2, LSM6, DRAP1,
C1orf210, FAM86C2P, DCAF6, FLAD1, GALT, JOSD2, GPN1, TMEM183A, POGLUT2, MSL2, ZNF706, SIRT7, TMEM143, NDUFS5, MCTS1, PRXL2B, CDK9, C2orf76, FECH, RP11-561C5.4, PSMD2, RNF5, HDAC2, PPP1R7, NPHP3-ACAD11,
NDUFAB1, TMEM177, AL358852.1, RP5-874C20.8, SCAF1, TIMM8A, RP11-196G11.1, METTL5, CENPM, PCTP, UBA5, DYNLT2, MTRR, OGDH, SUCLG1, CCDC159, KRT8, TCERG1, EEF1E1, C9orf152, COG1, MCAT, FABP5, PRSS3, AK8
